# MOGS

Organism: Homo sapiens
Source: miEAA, NPInter mature

microRNAs (3):
- hsa-miR-378a-5p
- hsa-miR-615-3p
- hsa-miR-877-3p
